microRNA: hsa-miR-2682-3p
Species: Homo sapiens
Database: DIANA-TarBase v9

Targets supported by HITS-CLIP (105):
AFF2, AQR, ARHGAP44, ARHGEF9, ARMCX5-GPRASP2, ATP6V1D, BCAS2, BCO2, BIRC2, BMI1, BRD8, BSN, CCDC50, CCT3, CCT5, CHD9, CHP1, CIBAR1, COLEC12, COMMD3-BMI1, COPE, CTNND1, DDX49, DHX38, DLST,
DNM3, EIF2S1, ENSG00000257921, EZR, FBXL4, FMOD, FRMPD3, GABBR2, GABRB1, GNAS, GPD1, GPRASP3, GUK1, H1-4, HDLBP, HNRNPC, IMPDH1, ITGB8, ITM2C, JUNB, KALRN, KIF3C, KMT2C, KPNA4, LATS2,
LNX1, LSM8, MAP4, MGLL, NBL1, NBR1, OGT, OXSR1, PAFAH1B1, PALM2AKAP2, PBXIP1, PDAP1, PNO1, POLR1A, PPP5C, PRMT2IP, PSMA5, PTPN13, PTPN14, PUF60, RAB6B, RGL1, RIMS2, RPL36AL, RSRC2,
SAFB, SET, SIPA1L2, SLC12A5, SLC12A6, SLC39A6, SLTM, SORL1, SRRM2, STK39, STOML1, SUPT16H, SYNE1, SYNGAP1, SYT17, THSD4, TLE4, TMEM167B, TMX2-CTNND1, TPPP, TPR, TSG101, UBE2H, UBE2O, UBE2Z,
UBTD1, USP32, VIRMA, YWHAE, ZXDB

Targets supported by qCLASH (3):
- KCMF1 (potassium channel modulatory factor 1)
- MCM3 (minichromosome maintenance complex component 3)
- TERF1 (telomeric repeat binding factor 1)
